cardiac myofibril assembly
Rattus norvegicus, Gene Ontology annotations

The process whose specific outcome is the progression of the cardiac myofibril over time, from its formation to the mature structure. A cardiac myofibril is a myofibril specific to cardiac muscle cells.

Identifier: GO:0055003
Synonyms: cardiac myofibril development; cardiac myofibril morphogenesis
Parent terms: is a myofibril assembly; part of cardiac muscle cell development
Child terms with annotated genes: ventricular cardiac myofibril assembly (2); cardiac muscle thin filament assembly (2)
Aspect: biological process
Evidence codes: IBA biological aspect of ancestor; IEA electronic annotation; IMP mutant phenotype; ISO sequence orthology; ISS sequence or structural similarity

Genes annotated directly (8):
- Ttn (titin): acts upstream of or within, ISO | involved in, IEA; ISO
- Csrp3 (cysteine and glycine rich protein 3): involved in, ISO
- Mylk3 (myosin light chain kinase 3): involved in, IMP PMID:17885681; IBA
- Pdgfra (platelet derived growth factor receptor alpha): involved in, ISS; ISO
- Adprhl1 (ADP-ribosylhydrolase like 1): involved in, ISS
- Tcap (titin-cap): involved in, ISO
- Pdgfrb (platelet derived growth factor receptor beta): involved in, ISS; ISO
- Fhod3 (formin homology 2 domain containing 3): acts upstream of or within, ISO | involved in, IBA

Genes annotated directly: acts upstream of or within, ISO (4):
- Actc1 (actin, alpha, cardiac muscle 1)
- Myh10 (myosin heavy chain 10)
- Myl2 (myosin light chain 2)
- Srf (serum response factor)

Further genes annotated to more specific terms (4):
Nebl, Nkx2-5, Prox1, Nrap
